microRNA set: nuclear membrane (GO:0031965)
Species: Rattus norvegicus
Database: miEAA, GO Annotations indirect mature

microRNAs (22):
rno-miR-29b-3p, rno-miR-17-5p, rno-miR-138-5p, rno-miR-26b-5p, rno-miR-29c-3p, rno-miR-1-3p, rno-miR-212-3p, rno-miR-34a-5p, rno-miR-338-3p, rno-miR-134-5p, rno-miR-200a-3p, rno-miR-16-5p, rno-miR-497-5p, rno-miR-29a-3p, rno-miR-290, rno-miR-15b-5p, rno-miR-132-3p, rno-miR-543-5p, rno-miR-335, rno-miR-98-5p, rno-miR-298-5p, rno-miR-24-3p
